Organism: Macaca mulatta
Source: Gene Ontology annotations
Aspect: molecular function
Evidence codes: IEA electronic annotation

Genes annotated directly: enables, IEA (9):
NPY1R, PROKR2, NPY4R, PROKR1, QRFPR, NPY5R, PRLHR, GPR83, NPY2R

GO term: neuropeptide Y receptor activity
Combining with neuropeptide Y to initiate a change in cell activity.
Identifier: GO:0004983
Parent terms: is a neuropeptide receptor activity
Child terms with annotated genes: peptide YY receptor activity (4); pancreatic polypeptide receptor activity (3)
